Organism: Drosophila melanogaster
Source: FlyBase phenotype annotations (phenotypic class, or the anatomical structure affected)

Genes whose perturbation gives this phenotype (2):
- ham (hamlet): ham<1> (somatic clone) PMID:22197833
- nub (nubbin): nub<2> PMID:17220884

Phenotype: adult olfactory receptor neuron Or43b
Adult olfactory receptor neuron (ORN) that expresses Or43b (Benton et al., 2025). Its axon innervates antennal lobe glomerulus VM2, bilaterally (Benton et al., 2025). Its dendrite transduces signals from antennal basiconic sensillum ab8 and it responds to esters and alcohols (Benton et al., 2025). It develops from an Nab precursor (Benton et al., 2025). There are approximately 15-18 of these cells on each side (Grabe et al., 2016; Benton et al., 2025).
Identifier: FBbt:00067050
Synonyms: adult ORN Or43b; odorant receptor neuron Or43b; ORN (Or43b); ORN ab8A; ORN_VM2
Parent terms: is a antennal olfactory receptor neuron of basiconic sensillum; is a bilateral antennal lobe receptor neuron
